GO0000981 sequence specific dna binding rna polymerase ii transcription factor activity
Homo sapiens, miEAA, miRWalk GO mature

microRNAs (57):
hsa-let-7b-5p, hsa-let-7c-5p, hsa-let-7f-5p, hsa-miR-1-3p, hsa-miR-103a-3p, hsa-miR-10a-5p, hsa-miR-10b-5p, hsa-miR-124-3p, hsa-miR-125b-5p, hsa-miR-128-3p, hsa-miR-130a-3p, hsa-miR-130b-3p, hsa-miR-132-3p, hsa-miR-140-5p, hsa-miR-141-3p, hsa-miR-145-5p, hsa-miR-148b-3p, hsa-miR-155-5p, hsa-miR-16-5p, hsa-miR-17-5p, hsa-miR-181a-5p, hsa-miR-181b-5p, hsa-miR-181c-5p, hsa-miR-181d-5p, hsa-miR-183-5p,
hsa-miR-192-5p, hsa-miR-19b-3p, hsa-miR-200a-3p, hsa-miR-200b-3p, hsa-miR-200c-3p, hsa-miR-205-5p, hsa-miR-20a-5p, hsa-miR-21-5p, hsa-miR-214-3p, hsa-miR-221-3p, hsa-miR-223-3p, hsa-miR-26b-5p, hsa-miR-27a-3p, hsa-miR-301a-3p, hsa-miR-30a-3p, hsa-miR-30c-5p, hsa-miR-320a-3p, hsa-miR-335-5p, hsa-miR-375-3p, hsa-miR-429, hsa-miR-454-3p, hsa-miR-455-3p, hsa-miR-484, hsa-miR-532-5p, hsa-miR-877-5p,
hsa-miR-92a-3p, hsa-miR-92b-3p, hsa-miR-93-5p, hsa-miR-941, hsa-miR-96-5p, hsa-miR-98-5p, hsa-miR-99a-5p
